# nucleotide-sugar metabolic process

Organism: Canis lupus familiaris
Source: Gene Ontology annotations
Aspect: biological process
Evidence codes: IEA electronic annotation

The cellular chemical reactions and pathways involving nucleotide-sugars, any nucleotide-carbohydrate in which the distal phosphoric residue of a nucleoside 5'-diphosphate is in glycosidic linkage with a monosaccharide or monosaccharide derivative.

Genes annotated directly (1):
- TGDS (TDP-glucose 4,6-dehydratase): involved in, IEA

Further genes annotated to more specific terms (33):
B4GALNT2, CMAH, CMAS, EXTL2, FCSK, FPGT, FUT8, GALT, GFPT1, GFPT2, GFUS, GMDS, GMPPA, GMPPB, GNE, GNPDA1, GNPDA2, GNPNAT1, HK1, LOC606974, LOC607011, MPI, NANS, PGM3, PMM1,
PMM2, SLC35C1, UAP1, UGDH, UGGT1, UGGT2, UGP2, UXS1

Identifier: GO:0009225
Synonyms: nucleotide-sugar metabolism
Parent terms: is a nucleoside phosphate metabolic process; is a carbohydrate derivative metabolic process
Child terms with annotated genes: UDP-alpha-D-glucose metabolic process (4); UDP-N-acetylglucosamine metabolic process (11); nucleotide-sugar biosynthetic process (24); UDP-N-acetylgalactosamine metabolic process (2); GDP-mannose metabolic process (9); UDP-D-xylose metabolic process (1); GDP-L-fucose metabolic process (6); CMP-N-acetylneuraminate metabolic process (3); UDP-glucuronate metabolic process (1)
